Organism: Homo sapiens
Source: Harmonizome dataset HuGE Navigator Gene-Phenotype Associations
Set type: phenotype
Association: gene-phenotype associations by automated GWAS curation
Measurement: genetic association by text-mining

Genes (88):
ADAMTSL3, ADGRG6, AKT1, ALDH1A1, ALDH3A1, AR, ATF7IP, BAK1, BCL10, BCORL1, BLMH, BMP7, BRAF, CCND2, CDK6, CENPW, CLPTM1L, COMT, CYP17A1, CYP19A1, CYP1A1, CYP1A2, CYP1B1, CYP2B6, CYP2C19,
CYP2C9, CYP3A4, CYP3A5, CYP3A7, DAZL, DICER1, DMRT1, DND1, EFEMP1, ESR1, ESR2, FSHR, GDF5, GPER1, GSTA1, GSTP1, HHIP, HLA-DPB1, HLA-DQA1, HLA-DQB1, HLA-DRB1, HMGA2, HSD17B1, HSD17B4, IGF1,
IGF1R, IGF2, IGFALS, INHA, INHBA, INHBB, INHBC, INHBE, KITLG, KRAS, LCORL, LHCGR, MAD1L1, NRAS, PARP1, PDE11A, PITX1, PPM1E, PRDM14, PTCH1, PTEN, RAD51C, RB1, RFWD3, RLN1,
RSPO3, SMAD4, SPAG17, SPRY4, SULT1A1, SULT1E1, TERT, TEX14, TGFBR3, UCK2, UQCC1, XRCC1, ZBTB38

Set: Neoplasms, Germ Cell and Embryonal
